# PMC11328671-jitc-12-4-s003.pdf-442-ZNF135_ZNF135

Organism: Homo sapiens
Source: Harmonizome dataset Rummagene Transcription Factor Associations 2026
Set type: transcription factor
Association: gene-transcription factor associations from automated text-mining of biomedical literature
Measurement: association by text-mining

Genes (51):
- ZNF136 (zinc finger protein 136)
- ZNF138 (zinc finger protein 138)
- ZNF14 (zinc finger protein 14)
- ZNF140 (zinc finger protein 140)
- ZNF141 (zinc finger protein 141)
- ZNF142 (zinc finger protein 142)
- ZNF143 (zinc finger protein 143)
- ZNF146 (zinc finger protein 146)
- ZNF148 (zinc finger protein 148)
- ZNF154 (zinc finger protein 154)
- ZNF155 (zinc finger protein 155)
- ZNF157 (zinc finger protein 157)
- ZNF16 (zinc finger protein 16)
- ZNF160 (zinc finger protein 160)
- ZNF165 (zinc finger protein 165)
- ZNF169 (zinc finger protein 169)
- ZNF17 (zinc finger protein 17)
- ZNF174 (zinc finger protein 174)
- ZNF175 (zinc finger protein 175)
- ZNF177 (zinc finger protein 177)
- ZNF18 (zinc finger protein 18)
- ZNF180 (zinc finger protein 180)
- ZNF181 (zinc finger protein 181)
- ZNF182 (zinc finger protein 182)
- ZNF184 (zinc finger protein 184)
- ZNF185 (zinc finger protein 185 with LIM domain)
- ZNF189 (zinc finger protein 189)
- ZNF19 (zinc finger protein 19)
- ZNF195 (zinc finger protein 195)
- ZNF197 (zinc finger protein 197)
- ZNF2 (zinc finger protein 2)
- ZNF20 (zinc finger protein 20)
- ZNF200 (zinc finger protein 200)
- ZNF202 (zinc finger protein 202)
- ZNF205 (zinc finger protein 205)
- ZNF207 (zinc finger protein 207)
- ZNF208 (zinc finger protein 208)
- ZNF211 (zinc finger protein 211)
- ZNF212 (zinc finger protein 212)
- ZNF213 (zinc finger protein 213)
- ZNF214 (zinc finger protein 214)
- ZNF215 (zinc finger protein 215)
- ZNF217 (zinc finger protein 217)
- ZNF219 (zinc finger protein 219)
- ZNF22 (zinc finger protein 22)
- ZNF221 (zinc finger protein 221)
- ZNF222 (zinc finger protein 222)
- ZNF223 (zinc finger protein 223)
- ZNF224 (zinc finger protein 224)
- ZNF225 (zinc finger protein 225)
- ZNF226 (zinc finger protein 226)

Study: PMC11328671
